GO term: positive regulation of tooth mineralization
Species: Bos taurus
Database: Gene Ontology annotations
Description: Any process that activates or increases the frequency, rate or extent of tooth mineralization, the deposition of calcium salts in tooth structures.
Identifier: GO:0070172
Parent terms: is a positive regulation of biomineral tissue development; is a regulation of tooth mineralization
Regulates: positively regulates tooth mineralization
Child terms with annotated genes: positive regulation of enamel mineralization (3)
Aspect: biological process
Evidence codes: IEA electronic annotation; ISS sequence or structural similarity

Genes annotated directly (2):
- WNT6 (Wnt family member 6): involved in, IEA
- TFAP2A (transcription factor AP-2 alpha): involved in, ISS

Further genes annotated to more specific terms (3):
- AMTN (amelotin)
- ENAM (enamelin)
- ODAPH (odontogenesis associated phosphoprotein)
